# Autoimmune Disease, Susceptibility To, 6

Organism: Homo sapiens
Source: Harmonizome dataset DisGeNET Gene-Disease Associations
Set type: disease
Association: gene-disease associations curated from genetic association studies
Measurement: genetic association by data aggregation from genome-wide association and other genetic association studies

Genes (69):
ADCY7, ADGRL2, ALDH2, ANKRD30A, ANKRD55, ARHGAP31, ARID5B, ATG16L1, ATXN2L, BACH2, C12orf42, C1orf141, C1QTNF6, CAMK4, CARD9, CCDC88B, CCN4, CD226, CPT1C, CRB1, DAG1, ELMO1, ERAP2, FAP, FLT3,
FNBP1, FUT2, GPR35, IL23R, IL2RA, INS-IGF2, IRF5, JAK1, KCNH7, LPP, LRRK2, LURAP1L, MB21D2, NEURL4, NKD1, NTRK1, PLEKHA1, PLXNC1, PSMD5, PTPN2, PTPN22, PUS10, RAB5B, RAB5C, RASGRP1,
RMI2, SH2B3, SH2D2A, SIAE, SLC22A5, SMAD3, SPATA13, STAT4, SUOX, TG, TMEM131, TNFRSF11B, TNFSF15, TPO, TYK2, UBASH3A, UBE2L3, VAV3, ZMIZ1

Link: https://www.disgenet.org/browser/0/1/0/C3150797
